negative regulation of cellular senescence
Xenopus laevis, Gene Ontology annotations

Any process that stops, prevents or reduces the frequency, rate or extent of cellular senescence.

Identifier: GO:2000773
Parent terms: is a negative regulation of cellular process; is a regulation of cellular senescence
Regulates: negatively regulates cellular senescence
Aspect: biological process
Evidence codes: ISS sequence or structural similarity

Genes annotated directly (1):
- ybx1.L (Y-box binding protein 1 L homeolog): acts upstream of or within, ISS
